# RESVERATROL

Organism: Homo sapiens
Source: Harmonizome dataset DGIdb Drug Targets 2026
Set type: drug
Association: protein-drug associations by data aggregation and curation
Measurement: association by data aggregation

Genes (49):
- PECAM1 (platelet and endothelial cell adhesion molecule 1)
- FOXO3 (forkhead box O3)
- GDF15 (growth differentiation factor 15)
- CEL (carboxyl ester lipase)
- DIABLO (diablo IAP-binding mitochondrial protein)
- HSPB2 (heat shock protein family B (small) member 2)
- SLC2A3 (solute carrier family 2 member 3)
- PRKD1 (protein kinase D1)
- HGF (hepatocyte growth factor)
- RIPK1 (receptor interacting serine/threonine kinase 1)
- BIRC5 (baculoviral IAP repeat containing 5)
- SIRT1 (sirtuin 1)
- BGLAP (bone gamma-carboxyglutamate protein)
- MMP2 (matrix metallopeptidase 2)
- IL1B (interleukin 1 beta)
- GSTP1 (glutathione S-transferase pi 1)
- PRKCA (protein kinase C alpha)
- SLC2A4 (solute carrier family 2 member 4)
- APP (amyloid beta precursor protein)
- MAPK14 (mitogen-activated protein kinase 14)
- TAS2R14 (taste 2 receptor member 14)
- CDK2 (cyclin dependent kinase 2)
- NFKB2 (nuclear factor kappa B subunit 2)
- AKT1 (AKT serine/threonine kinase 1)
- GFER (growth factor, augmenter of liver regeneration)
- RELA (RELA proto-oncogene, NF-kB subunit)
- PDE4B (phosphodiesterase 4B)
- AHR (aryl hydrocarbon receptor)
- PDE4D (phosphodiesterase 4D)
- PIK3CA (phosphatidylinositol-4,5-bisphosphate 3-kinase catalytic subunit alpha)
- BRCA1 (BRCA1 DNA repair associated)
- NFKB1 (nuclear factor kappa B subunit 1)
- SMN2 (survival of motor neuron 2, centromeric)
- PTGS2 (prostaglandin-endoperoxide synthase 2)
- SMN1 (survival of motor neuron 1, telomeric)
- NPC1 (NPC intracellular cholesterol transporter 1)
- HIF1A (hypoxia inducible factor 1 subunit alpha)
- HTT (huntingtin)
- PPARG (peroxisome proliferator activated receptor gamma)
- ESR1 (estrogen receptor 1)
- POLK (DNA polymerase kappa)
- ATAD5 (ATPase family AAA domain containing 5)
- HSD17B10 (hydroxysteroid 17-beta dehydrogenase 10)
- MAPT (microtubule associated protein tau)
- TP53 (tumor protein p53)
- NFE2L2 (NFE2 like bZIP transcription factor 2)
- EHMT2 (euchromatic histone lysine methyltransferase 2)
- CYP3A4 (cytochrome P450 family 3 subfamily A member 4)
- AR (androgen receptor)

Link: https://dgidb.org/results?searchType=drug&searchTerms=RESVERATROL
